# Salivary Gland-duct Epithelial Cell

Organism: Homo sapiens
Source: Enrichr library Tabula Sapiens
Set type: marker genes of a cell type
Resource: https://tabula-sapiens-portal.ds.czbiohub.org/

Genes (100):
- ANKRD36C (ankyrin repeat domain 36C)
- ANXA1 (annexin A1)
- AZGP1 (alpha-2-glycoprotein 1, zinc-binding)
- B2M (beta-2-microglobulin)
- CD24 (CD24 molecule)
- DEFB1 (defensin beta 1)
- DMBT1 (deleted in malignant brain tumors 1)
- EEF1A1 (eukaryotic translation elongation factor 1 alpha 1)
- FDCSP (follicular dendritic cell secreted protein)
- FOS (Fos proto-oncogene, AP-1 transcription factor subunit)
- FOSB (FosB proto-oncogene, AP-1 transcription factor subunit)
- FTH1 (ferritin heavy chain 1)
- FTL (ferritin light chain)
- HSP90AA1 (heat shock protein 90 alpha family class A member 1)
- HTN1 (histatin 1)
- HTN3 (histatin 3)
- JUN (Jun proto-oncogene, AP-1 transcription factor subunit)
- KLF6 (KLF transcription factor 6)
- KRT19 (keratin 19)
- KRT7 (keratin 7)
- LCN2 (lipocalin 2)
- LTF (lactotransferrin)
- LYZ (lysozyme)
- MGP (matrix Gla protein)
- MT-ATP6 (mitochondrially encoded ATP synthase 6)
- MT-CO1 (mitochondrially encoded cytochrome c oxidase I)
- MT-CO2 (mitochondrially encoded cytochrome c oxidase II)
- MT-CO3 (mitochondrially encoded cytochrome c oxidase III)
- MT-CYB (mitochondrially encoded cytochrome b)
- MT-ND1 (mitochondrially encoded NADH dehydrogenase 1)
- MT-ND2 (mitochondrially encoded NADH dehydrogenase 2)
- MT-ND3 (mitochondrially encoded NADH dehydrogenase 3)
- MT-ND4 (mitochondrially encoded NADH dehydrogenase 4)
- MT-ND5 (mitochondrially encoded NADH dehydrogenase 5)
- MUC7 (mucin 7, secreted)
- PIGR (polymeric immunoglobulin receptor)
- PRB3 (proline rich protein BstNI subfamily 3)
- PRB4 (proline rich protein BstNI subfamily 4)
- PRR27 (proline rich 27)
- PTMA (prothymosin alpha)
- RARRES1 (retinoic acid receptor responder 1)
- RPL11 (ribosomal protein L11)
- RPL12 (ribosomal protein L12)
- RPL13A (ribosomal protein L13a)
- RPL14 (ribosomal protein L14)
- RPL15 (ribosomal protein L15)
- RPL18 (ribosomal protein L18)
- RPL18A (ribosomal protein L18a)
- RPL19 (ribosomal protein L19)
- RPL21 (ribosomal protein L21)
- RPL28 (ribosomal protein L28)
- RPL29 (ribosomal protein L29)
- RPL3 (ribosomal protein L3)
- RPL30 (ribosomal protein L30)
- RPL32 (ribosomal protein L32)
- RPL34 (ribosomal protein L34)
- RPL35A (ribosomal protein L35a)
- RPL36 (ribosomal protein L36)
- RPL37 (ribosomal protein L37)
- RPL37A (ribosomal protein L37a)
- RPL39 (ribosomal protein L39)
- RPL41 (ribosomal protein L41)
- RPL7A (ribosomal protein L7a)
- RPL8 (ribosomal protein L8)
- RPL9 (ribosomal protein L9)
- RPLP1 (ribosomal protein lateral stalk subunit P1)
- RPLP2 (ribosomal protein lateral stalk subunit P2)
- RPS11 (ribosomal protein S11)
- RPS14 (ribosomal protein S14)
- RPS15 (ribosomal protein S15)
- RPS15A (ribosomal protein S15a)
- RPS16 (ribosomal protein S16)
- RPS18 (ribosomal protein S18)
- RPS19 (ribosomal protein S19)
- RPS2 (ribosomal protein S2)
- RPS20 (ribosomal protein S20)
- RPS21 (ribosomal protein S21)
- RPS23 (ribosomal protein S23)
- RPS24 (ribosomal protein S24)
- RPS27 (ribosomal protein S27)
- RPS27A (ribosomal protein S27a)
- RPS28 (ribosomal protein S28)
- RPS29 (ribosomal protein S29)
- RPS3 (ribosomal protein S3)
- RPS4X (ribosomal protein S4 X-linked)
- RPS5 (ribosomal protein S5)
- RPS6 (ribosomal protein S6)
- RPS8 (ribosomal protein S8)
- RPS9 (ribosomal protein S9)
- S100A11 (S100 calcium binding protein A11)
- S100A6 (S100 calcium binding protein A6)
- SCGB3A1 (secretoglobin family 3A member 1)
- SLPI (secretory leukocyte peptidase inhibitor)
- SMR3B (submaxillary gland androgen regulated protein 3B)
- STATH (statherin)
- TMSB10 (thymosin beta 10)
- TMSB4X (thymosin beta 4 X-linked)
- TPT1 (tumor protein, translationally-controlled 1)
- WFDC2 (WAP four-disulfide core domain 2)
- ZG16B (zymogen granule protein 16B)
